# ent-kaurene oxidase activity

Organism: Arabidopsis thaliana
Source: Gene Ontology annotations
Aspect: molecular function
Evidence codes: IEA electronic annotation; IMP mutant phenotype

Catalysis of the reaction: ent-kaur-16-ene + 3 O2 + 3 reduced [NADPH--hemoprotein reductase] = ent-kaur-16-en-19-oate + 4 H+ + 4 H2O + 3 oxidized [NADPH--hemoprotein reductase].

Genes annotated directly (1):
- GA3 (GA requiring 3): enables, IMP PMID:9671797; IEA

Identifier: GO:0052615
Parent terms: is a oxidoreductase activity, acting on paired donors, with incorporation or reduction of molecular oxygen, reduced flavin or flavoprotein as one donor, and incorporation of one atom of oxygen
